ZBED1 (zinc finger BED-type containing 1)
Homo sapiens, ChEA3 tissue library, innate immunity

Content: genes co-expressed with the factor in samples of this tissue

Co-expressed genes (300):
SIGLEC1, RGL1, NADK, CMTR1, CMKLR1, OAS3, POLR2CP1, KLF13, EHD4, TMEM268, IFIT1, SMCR8, FPR3, ARHGEF11, HLA-E, NUP62, RTCB, JADE2, SECTM1, NAGK, GIMAP1-GIMAP5, SEMA4A, ADCY7, HLA-B, PABIR1,
TFEC, NEMP2, BLTP3A, CCR1, TOR1B, CMPK2, OAS1, NBPF7P, PTPA, GHDC, TLR4, TRIM21, GRB2, TGM1, TMEM123, ZNF710, TLR6, TMUB2, GIMAP6, UNC93B1, CCDC97, EMILIN2, WIPF1, CBX7, HLA-C,
TMEM106A, C3AR1, MX2, IL10RA, DRC10, CARD6, WDR81, DTX3L, HCG27, ZNF572, CLP1, INPP5E, PATL1, PPIL2, ITM2B, BTN3A3, CTC-429P9.4, L3MBTL2, KDM6A, GOLGA8VP, STAT2, ELF4, HESX1, RNF213, RPSAP14,
SIGLECL1, AGPAT3, AL022067.1, LRRC71, TRAF5, RP11-350E12.5, ZNF282, HSPB9, NCOA4, RB1, DPRX, MAS1LP1, KRTAP9-1, RBMY2CP, RBMY2DP, RBMY2AP, RP11-1079K10.1, ELOBP4, AC006366.3, RP1-151B14.9, GRXCR1, CTB-25J19.1, SAR1AP3, AC016561.1, CFL1P6,
FRG2KP, MTCO1P17, RP6-22P16.1, SNX2, TCP11, RP11-536C10.20, CH507-210P18.3, RP11-54I5.1, OR2K2, RBMY2BP, RP11-440D17.6, RSL24D1P11, SPATA31D4, COPS5P1, AC105342.1, LDHAL6EP, RP11-216M21.4, RPL12P42, TCF3P1, SPATA31D1, ISCA1P2, RPL7P56, OR7E111P, CH17-13I23.1, SLC9B1P4,
RPS3AP34, CTD-2026G22.1, KRT35, DEFB122, ADA2, CHCHD2P9, TMPRSS11GP, CTC-448F2.6, PGAM1P7, RP11-390P2.2, TRIM14, AP004289.1, GRAMD4P7, SLFN12, PARP9, RP11-686D22.3, RP11-1036E20.7, R3HDML, NHP2P1, FOXD4L4, FREM3, DSG4, ZPR1P1, MTATP6P27, SRP72P2,
TMEM60, IFITM3, SLC5A11, RAB5C, APH1A, SCML2P2, GMPR, DEDD, RP11-266L9.6, HLA-A, SRGAP2, RP11-404K5.2, ADAP2, RP1-261D10.1, CNTNAP3P5, ATP12A, CILP, DCDC2B, WASHC2FP, ANGPTL3, RP11-697E2.7, GPR141, PGAM2, BMF, SHBG,
ALG1L6P, SGMS1, RTP1, GPR33, CALML4, XAF1, CIMAP1B, WDR45, RP11-526D8.7, RP11-532L16.1, RP11-294C11.2, RP11-766F14.2, SMCO1, DNAJA1P5, SDCBPP1, RNF17, EPSTI1, RP11-23J9.6, IFIH1, RP11-403I13.4, BTN3A1, PIK3IP1, INTS9, HIRA, TPTE,
AMBRA1, ANKRD18CP, AMY2A, TLK2P1, CYTH1, HIGD1B, SEPTIN7P1, TBC1D17, LETM1P2, PARP14, GAS7, NOC2LP2, PARP12, KRTAP5-11, LGALS9, RNF114, FBXL14, IL9RP3, TRIM26, GOLGA6L7, GRAP, NECAP2, SOWAHA, NOC2LP1, STAP1,
DNAJC19P5, ATP13A1, MICB, RBMY2FP, PPP1R26P1, LY6E, IFITM1, LGMN, RP11-1109M24.13, GMIP, MPP1, WWC3, GIMAP8, CSF1R, TMEM229B, MFSD1, UMAD1, PTPRQ, CATSPERT, RP11-462D18.2, CALCB, SLC9A9, XXCOS-LUCA11.5, HPSE, HCG9P5,
LILRB4, UBA7, ISY1-RAB43, HPS3, TMPRSS15, FOXO4, TMEM86A, MX1, PLSCR1, ST3GAL5, MAN2B1, PIH1D2, BFSP2, ZNF214, TNK2, RTL5, GCNT1, KDM5D, PHETA2, RAB39A, MYD88, ZNFX1, SGPL1, RP11-89K11.1, ADPGK,
TAP2, MPEG1, FUNDC2P4, TENT2, LYN, AGA, HDHD3, LAG3, SNX1, TRIM6-TRIM34, ZMYND15, SCN5A, CBLN3, GNAI2, GLMP, THEMIS2, TNFSF13B, RP11-467J12.2, KRT19P2, TMEM62, MILR1, ARRB2, ST8SIA4, HELZ2, NT5M
